Organism: Homo sapiens
Source: ChEA3 tissue library, other lower GI
Content: genes co-expressed with the factor in samples of this tissue

Co-expressed genes (300):
JUNB, LMNA, NFKBIA, PNPLA6, DUSP1, RTEL1-TNFRSF6B, SOCS3, ICAM1, SLC8B1, PPP1R15A, ADORA2A, C11orf96, TMC6, ADAM8, CXCL16, CCL2, BCL3, SIPA1, IRF1, ATF3, CORO1A, IL4R, CEBPD, ZFP36, PER1,
HELZ2, SBNO2, RELB, JUND, CSF1, CSRNP1, CEBPB, SPI1, CXCL2, TRIB1, PML, KLF2, TYK2, CXCL1, PIM1, HLA-E, MCAM, INTS1, AOC3, HSPB8, MARCHF2, RP11-67P15.1, C5AR1, FAM193B, AANAT,
PKD1, TNFAIP3, TMEM259, UBA7, RPRML, FOSB, GADD45B, SLC38A10, CTSG, HES4, HDC, MIDN, TNIP1, EGR1, NR4A1, COL18A1, MYO9B, TNFRSF1B, SLC38A12, TNK2, VASP, RP11-62H7.2, SAA3P, SELE, CCN1,
VSIR, CYCSP45, GEM, RBMX2P2, DPT, SPTLC1P5, AC002984.2, TPSAB1, ARHGAP4, CTD-2021A8.2, PUDPP2, PLCB2, RALGDS, GRK1, TRAF1, DLL4, CCDC69, PSD, RPS3AP30, ITIH5, SIRPA, TNFRSF8, TAGLN2, RPS6KA4, XXBAC-BPG32J3.22,
RNPEPL1, RP11-345J4.3, PDE1B, TNFRSF1A, RP11-552E4.3, TYMP, SLC29A1, RTP5, NGFR, STAB1, TRIM47, PIM3, EHBP1L1, PPP1R12C, ITPKB, RPL12P16, MGAT1, PPP1R10, GRB2, ADRB2, MAFK, CD79A, GRIPAP1, VAV1, IQCJ-SCHIP1,
OGFR, MAS1L, DMPK, RP11-452D2.2, MAJIN, RP11-159H3.1, CTD-2384B9.1, KDM6B, RP11-700P18.2, SLC25A25, TNFAIP6, FCN3, SEMA3B, HOXC8, C3, MYO1C, STX4, NPEPL1, ARFGAP1, CD14, IER2, ARHGEF1, PPP6R1, RP5-877J2.1, SHANK3,
HBEGF, STK11, APOLD1, GRK6, TAPBP, ABHD17A, PTGIS, ITPKC, FMNL1, DUSP5, HLA-C, MIP, PITPNM2, GRK2, BOC, TNXB, DENND4B, SDR42E2, EEF1DP1, GSDMD, LILRA4, FERMT3, KAT5, PARP10, SPATA2,
AC255361.1, IER3, GOLGA6D, RASAL3, ARC, MAN2B1, ZBTB47, KMT2B, ITGA7, KCNQ4, CST3, GPR17, NR4A3, SRF, TGM3, CSK, FLII, CPA3, SMTN, ADAMTS4, FAM20C, MRPS18AP1, GALR2, ADGRE5, RP11-421N8.1,
PDLIM3, RP11-761N21.2, RARA, SHROOM1, HOXC11, FBRS, EML3, TRIP10, SCGB3A1, DLX3, GNA15, AKAP17A, PECAM1, AC234582.2, RPL7P55, SMAP2, HMX1, ALDOA, CNGA3, RP11-96J15.1, POU4F2, MTCYBP16, MYO1F, RHOT2, OAZ1,
RP11-114H24.4, ITGB2, DDX12P, TMC8, SOD3, MAP3K14, LAPTM5, CD74, PFKFB3, NBPF13P, RANBP3, BTG2, SPDYE7P, CSNK1G2, STK25, CYBA, ARHGAP9, SPEM2, CCL4L2, CSNK1D, TECPR1, FANCD2OS, HSPA1A, THEMIS2, NBEAL2,
EFHD2, GGTLC2, SMYD1, CHKB, DEF6, PFKP, PLXNB3, ZC3H12A, CSF1R, HLA-B, THBS1, GATA1, MYO1G, IRF2BPL, LAMB2, FBXW5, ZMIZ2, TCIRG1, USP9YP2, JUN, GAS7, EGR3, CHRDL2, RP11-122G18.7, ASB2,
HMCN2, RPL6P5, ACKR3, FKBP8, RPL7AP60, PKD1P1, CIC, BHLHE40, STK40, FGD3, TAGLN, CRY2, TPM2, PRKCG, HLA-A, RP11-347C12.3, HCK, PIEZO1, RGMA, NCF4, CEBPE, C19orf81, MAP3K10, RNF122, CCDC9

Transcription factor: NFKB2 (nuclear factor kappa B subunit 2)
